Organism: Xenopus laevis
Source: Alliance of Genome Resources disease annotations
Evidence codes: IEA electronic annotation

Associated genes (2):
- ildr1.L (immunoglobulin-like domain containing receptor 1 L homeolog): implicated via orthology, IEA based on ILDR1 (Hsa)
- ildr1.S (immunoglobulin-like domain containing receptor 1 S homeolog): implicated via orthology, IEA based on ILDR1 (Hsa)

Disease: autosomal recessive nonsyndromic deafness 42
An autosomal recessive nonsyndromic deafness that has material basis in mutation in the ILDR1 gene on chromosome 3q13.
Identifier: DOID:0110500
Synonyms: autosomal recessive deafness 42; AUTOSOMAL RECESSIVE NONSYNDROMIC HEARING LOSS 42; DFNB42; ILDR1-RELATED CONDITION
Parent terms: is a autosomal recessive nonsyndromic deafness
